Organism: Macaca mulatta
Source: Gene Ontology annotations
Aspect: biological process
Evidence codes: IEA electronic annotation

Genes annotated directly (3):
- FARS2: involved in, IEA
- FARSA: involved in, IEA
- FARSB: involved in, IEA

GO term: phenylalanyl-tRNA aminoacylation
The process of coupling phenylalanine to phenylalanyl-tRNA, catalyzed by phenylalanyl-tRNA synthetase. The phenylalanyl-tRNA synthetase is a class-II synthetase. However, unlike other class II enzymes, The activated amino acid is transferred to the 2'-OH group of a phenylalanine-accepting tRNA. The 2'-O-aminoacyl-tRNA will ultimately migrate to the 3' position via transesterification.
Identifier: GO:0006432
Parent terms: is a tRNA aminoacylation for protein translation
